integrated stress response signaling
Rattus norvegicus, Gene Ontology annotations

The series of molecular signals generated in response to diverse stress stimuli required to restore cellular homeostasis. The core event in this pathway is the phosphorylation of eIF2 alpha by one of four members of the eIF2a kinase family (EIF2AK1/HRI, EIF2AK2/PKR, EIF2AK3/PERK and EIF2AK4/GCN2), which leads to a decrease in global protein synthesis and the induction of selected genes, including the transcription factor ATF4, that together promote cellular recovery.

Identifier: GO:0140467
Parent terms: is a cellular response to stress; is a intracellular signaling cassette
Child terms with annotated genes: PERK-mediated unfolded protein response (7); HRI-mediated signaling (9); GCN2-mediated signaling (4)
Aspect: biological process
Evidence codes: IEA electronic annotation; ISO sequence orthology; ISS sequence or structural similarity

Genes annotated directly (6):
- Atf4 (activating transcription factor 4): involved in, ISS; IEA; ISO
- Ddit3 (DNA-damage inducible transcript 3): involved in, ISO
- Dele1 (DAP3 binding cell death enhancer 1): involved in, ISO
- Eif2ak1 (eukaryotic translation initiation factor 2 alpha kinase 1): involved in, ISS; ISO
- Oma1 (OMA1 zinc metallopeptidase): involved in, ISS; ISO
- Qrich1 (glutamine-rich 1): involved in, IEA; ISO

Further genes annotated to more specific terms (12):
- Kcmf1 (potassium channel modulatory factor 1)
- Eif2ak4 (eukaryotic translation initiation factor 2 alpha kinase 4)
- Gcn1 (GCN1 activator of EIF2AK4)
- Rpap2 (RNA polymerase II associated protein 2)
- Atad3a (ATPase family, AAA domain containing 3A)
- Eif2ak3 (eukaryotic translation initiation factor 2 alpha kinase 3)
- Impact (impact RWD domain protein)
- Tmed2 (transmembrane p24 trafficking protein 2)
- Eif2s1 (eukaryotic translation initiation factor 2 subunit alpha)
- Ubr4 (ubiquitin protein ligase E3 component n-recognin 4)
- Nfe2l2 (NFE2 like bZIP transcription factor 2)
- Map3k20 (mitogen-activated protein kinase kinase kinase 20)
